MPDZ
Homo sapiens, miEAA, miRTarBase mature

microRNAs (2):
hsa-miR-26b-5p hsa-miR-335-5p
